# Lymphatic endothelial cells in Muscle

Organism: Homo sapiens
Source: Enrichr library Descartes Cell Types and Tissue 2021
Set type: marker genes of a cell type
Resource: https://descartes.brotmanbaty.org/bbi/human-gene-expression-during-development/

Genes (122):
- ABCA15P (ATP binding cassette subfamily A member 15, pseudogene)
- ABCA4 (ATP binding cassette subfamily A member 4)
- ACY1 (aminoacylase 1)
- ADAM20 (ADAM metallopeptidase domain 20)
- ANKRD36BP2 (ankyrin repeat domain 36B pseudogene 2)
- ARL4A (ARF like GTPase 4A)
- ASGR2 (asialoglycoprotein receptor 2)
- ATP2B3 (ATPase plasma membrane Ca2+ transporting 3)
- B3GNT8 (UDP-GlcNAc:betaGal beta-1,3-N-acetylglucosaminyltransferase 8)
- C6orf141 (chromosome 6 open reading frame 141)
- CALHM6 (calcium homeostasis modulator family member 6)
- CCDC39 (coiled-coil domain 39 molecular ruler complex subunit)
- CCL21 (C-C motif chemokine ligand 21)
- CELSR1 (cadherin EGF LAG seven-pass G-type receptor 1)
- CEP19 (centrosomal protein 19)
- CFAP77 (cilia and flagella associated protein 77)
- CMKLR2 (chemerin chemokine-like receptor 2)
- CXADR (CXADR cell adhesion molecule)
- CYTL1 (cytokine like 1)
- DCDC2 (doublecortin domain containing 2)
- DDTL (D-dopachrome tautomerase like)
- DLK2 (delta like non-canonical Notch ligand 2)
- EFCC1 (EF-hand and coiled-coil domain containing 1)
- EFNA5 (ephrin A5)
- FAM120A2P (family with sequence similarity 120A2, pseudogene)
- FAM47E (family with sequence similarity 47 member E)
- FLT4 (fms related receptor tyrosine kinase 4)
- GBA1 (glucosylceramidase beta 1)
- GCOM1 (GCOM1, MYZAP-POLR2M combined locus)
- GDA (guanine deaminase)
- GDF15 (growth differentiation factor 15)
- GGT1 (gamma-glutamyltransferase 1)
- GHRL (ghrelin and obestatin prepropeptide)
- GJA1 (gap junction protein alpha 1)
- GJC2 (gap junction protein gamma 2)
- GOLGA7B (golgin A7 family member B)
- GPM6A (glycoprotein M6A)
- GPRIN1 (G protein regulated inducer of neurite outgrowth 1)
- HAND2 (heart and neural crest derivatives expressed 2)
- HNF1B (HNF1 homeobox B)
- HS3ST1 (heparan sulfate-glucosamine 3-sulfotransferase 1)
- IL7 (interleukin 7)
- ITIH3 (inter-alpha-trypsin inhibitor heavy chain 3)
- JPH3 (junctophilin 3)
- KBTBD11 (kelch repeat and BTB domain containing 11)
- KCNK10 (potassium two pore domain channel subfamily K member 10)
- KCTD17 (potassium channel tetramerization domain containing 17)
- KLHL14 (kelch like family member 14)
- KLHL3 (kelch like family member 3)
- KLHL4 (kelch like family member 4)
- KLKB1 (kallikrein B1)
- LINC00620 (long independently transcribed non-coding RNA 620)
- LINC00920 (long independently transcribed non-coding RNA 920)
- LIPC (lipase C, hepatic type)
- MAGIX (MAGI family member, X-linked)
- MAST1 (microtubule associated serine/threonine kinase 1)
- MYRF (myelin regulatory factor)
- MYZAP (myocardial zonula adherens protein)
- NAA80 (N-alpha-acetyltransferase 80, NatH catalytic subunit)
- NALCN (sodium leak channel, non-selective)
- NHLRC1 (NHL repeat containing E3 ubiquitin protein ligase 1)
- NKAPL (NFKB activating protein like)
- NMB (neuromedin B)
- NRG3 (neuregulin 3)
- NRP2 (neuropilin 2)
- NTS (neurotensin)
- OGFOD2 (2-oxoglutarate and iron dependent oxygenase domain containing 2)
- P4HA3 (prolyl 4-hydroxylase subunit alpha 3)
- PAN3-AS1 (PAN3 antisense RNA 1)
- PARD6G (par-6 family cell polarity regulator gamma)
- PCLO (piccolo presynaptic cytomatrix protein)
- PEX16 (peroxisomal biogenesis factor 16)
- PIK3C2G (phosphatidylinositol-4-phosphate 3-kinase catalytic subunit type 2 gamma)
- PLIN4 (perilipin 4)
- PLIN5 (perilipin 5)
- PPFIBP1 (PPFIB scaffold protein 1)
- PRKCZ (protein kinase C zeta)
- PROX1 (prospero homeobox 1)
- PTPRH (protein tyrosine phosphatase receptor type H)
- PTX3 (pentraxin 3)
- RAB3A (RAB3A, member RAS oncogene family)
- RAB40A (RAB40A, member RAS oncogene family)
- RAPGEF4 (Rap guanine nucleotide exchange factor 4)
- RASSF9 (Ras association domain family member 9)
- REC114 (REC114 meiotic recombination protein)
- REP15 (RAB15 effector protein)
- RHPN2 (rhophilin Rho GTPase binding protein 2)
- RPL21P135 (ribosomal protein L21 pseudogene 135)
- RPS15AP6 (ribosomal protein S15a pseudogene 6)
- SCAMP5 (secretory carrier membrane protein 5)
- SCG3 (secretogranin III)
- SEC14L2 (SEC14 like lipid binding 2)
- SFTA1P (surfactant associated 1, lncRNA)
- SHC1 (SHC adaptor protein 1)
- SLC17A8 (solute carrier family 17 member 8)
- SLC35E4 (solute carrier family 35 member E4)
- SLC39A14 (solute carrier family 39 member 14)
- SLC45A3 (solute carrier family 45 member 3)
- SLC60A1 (solute carrier family 60 member 1)
- SLFNL1 (schlafen like 1)
- SMIM17 (small integral membrane protein 17)
- SNTG2 (syntrophin gamma 2)
- SPATA45 (spermatogenesis associated 45)
- SPINK1 (serine peptidase inhibitor Kazal type 1)
- SSC4D (scavenger receptor cysteine rich family member with 4 domains)
- SSPOP (SCO-spondin, pseudogene)
- STAB2 (stabilin 2)
- STAP2 (signal transducing adaptor family member 2)
- TBX1 (T-box transcription factor 1)
- TCF21 (transcription factor 21)
- TFF3 (trefoil factor 3)
- TMEM217 (transmembrane protein 217)
- TMEM63C (transmembrane protein 63C)
- TPMT (thiopurine S-methyltransferase)
- TSPEAR (thrombospondin type laminin G domain and EAR repeats)
- UBE2U (ubiquitin conjugating enzyme E2 U)
- UNC5A (unc-5 netrin receptor A)
- UPK2 (uroplakin 2)
- WHAMMP3 (WHAMM pseudogene 3)
- ZIC2 (Zic family zinc finger 2)
- ZNF436-AS1 (ZNF436 antisense RNA 1)
- ZNF815P (zinc finger protein 815, pseudogene)
